Organism: Homo sapiens
Source: Gene Ontology annotations
Aspect: biological process
Evidence codes: ISS sequence or structural similarity

Genes annotated directly (1):
- ROS1 (ROS proto-oncogene 1, receptor tyrosine kinase): involved in, ISS

Further genes annotated to more specific terms (3):
IL6ST, SRC, YAP1

GO term: columnar/cuboidal epithelial cell development
The process whose specific outcome is the progression of a columnar/cuboidal epithelial cell over time, from its formation to the mature structure. A columnar/cuboidal epithelial cell is a cell usually found in a two dimensional sheet with a free surface. Columnar/cuboidal epithelial cells take on the shape of a column or cube.
Identifier: GO:0002066
Parent terms: is a epithelial cell development; part of columnar/cuboidal epithelial cell differentiation
Child terms with annotated genes: intestinal epithelial cell development (3)
